# Revamilast

Organism: Homo sapiens
Source: Probes & Drugs

Targets (4):
- PDE4A (phosphodiesterase 4A): inhibitor; biochemical pActivity 8.52; drug target
- PDE4B (phosphodiesterase 4B): inhibitor; biochemical pActivity 8.52; drug target
- PDE4C (phosphodiesterase 4C): inhibitor; biochemical pActivity 8.52; drug target
- PDE4D (phosphodiesterase 4D): inhibitor; biochemical pActivity 8.52; drug target
